Organism: Homo sapiens
Source: miEAA, miRTarBase mature

microRNAs (1):
- hsa-miR-326

microRNA set: ARRDC1
